Phenotype: Gonadal tissue inappropriate for external genitalia or chromosomal sex
Species: Homo sapiens
Database: Human Phenotype Ontology gene annotations
Identifier: HP:0003248
Parent terms: is a Ambiguous genitalia

Genes with this phenotype in their diseases (1):
- WT1 (WT1 transcription factor): Denys-Drash syndrome (OMIM:194080)
